Organism: Homo sapiens
Source: miEAA, GO Annotations indirect mature

microRNAs (123):
- hsa-let-7a-5p
- hsa-let-7b-5p
- hsa-let-7c-5p
- hsa-let-7d-5p
- hsa-let-7e-5p
- hsa-let-7f-5p
- hsa-let-7g-5p
- hsa-let-7i-5p
- hsa-miR-1199-3p
- hsa-miR-122-5p
- hsa-miR-1238-5p
- hsa-miR-124-3p
- hsa-miR-125b-5p
- hsa-miR-1273h-5p
- hsa-miR-129-5p
- hsa-miR-148b-3p
- hsa-miR-149-3p
- hsa-miR-149-5p
- hsa-miR-155-5p
- hsa-miR-17-3p
- hsa-miR-181b-2-3p
- hsa-miR-181b-3p
- hsa-miR-1827
- hsa-miR-1908-3p
- hsa-miR-1910-3p
- hsa-miR-1910-5p
- hsa-miR-1911-3p
- hsa-miR-1972
- hsa-miR-19b-1-5p
- hsa-miR-218-5p
- hsa-miR-22-3p
- hsa-miR-221-3p
- hsa-miR-221-5p
- hsa-miR-2278
- hsa-miR-30b-3p
- hsa-miR-30c-1-3p
- hsa-miR-30c-2-3p
- hsa-miR-3122
- hsa-miR-331-3p
- hsa-miR-335-5p
- hsa-miR-3622a-3p
- hsa-miR-3622b-3p
- hsa-miR-3689a-3p
- hsa-miR-3689b-3p
- hsa-miR-3689c
- hsa-miR-375-3p
- hsa-miR-377-5p
- hsa-miR-382-5p
- hsa-miR-3913-5p
- hsa-miR-3927-3p
- hsa-miR-3929
- hsa-miR-3960
- hsa-miR-409-5p
- hsa-miR-4269
- hsa-miR-4279
- hsa-miR-4420
- hsa-miR-4451
- hsa-miR-4458
- hsa-miR-4467
- hsa-miR-4468
- hsa-miR-4478
- hsa-miR-4481
- hsa-miR-4500
- hsa-miR-450a-1-3p
- hsa-miR-4514
- hsa-miR-4524a-3p
- hsa-miR-455-3p
- hsa-miR-4645-5p
- hsa-miR-4649-3p
- hsa-miR-4650-5p
- hsa-miR-4658
- hsa-miR-4673
- hsa-miR-4692
- hsa-miR-4710
- hsa-miR-4728-5p
- hsa-miR-4733-3p
- hsa-miR-4745-5p
- hsa-miR-4756-3p
- hsa-miR-4758-5p
- hsa-miR-4767
- hsa-miR-4797-5p
- hsa-miR-485-5p
- hsa-miR-499a-3p
- hsa-miR-499b-3p
- hsa-miR-5007-5p
- hsa-miR-500a-5p
- hsa-miR-503-5p
- hsa-miR-515-5p
- hsa-miR-519e-5p
- hsa-miR-544a
- hsa-miR-5582-5p
- hsa-miR-6086
- hsa-miR-6089
- hsa-miR-615-3p
- hsa-miR-6499-3p
- hsa-miR-6511a-5p
- hsa-miR-6513-5p
- hsa-miR-6516-5p
- hsa-miR-665
- hsa-miR-6715b-5p
- hsa-miR-6765-3p
- hsa-miR-6779-5p
- hsa-miR-6780a-5p
- hsa-miR-6785-5p
- hsa-miR-6788-5p
- hsa-miR-6790-5p
- hsa-miR-6799-5p
- hsa-miR-6831-5p
- hsa-miR-6840-3p
- hsa-miR-6883-5p
- hsa-miR-6884-5p
- hsa-miR-7106-5p
- hsa-miR-7160-5p
- hsa-miR-7855-5p
- hsa-miR-8072
- hsa-miR-8073
- hsa-miR-8081
- hsa-miR-8485
- hsa-miR-887-5p
- hsa-miR-92a-3p
- hsa-miR-942-5p
- hsa-miR-96-5p
- hsa-miR-98-5p

microRNA set: minus-end-directed microtubule motor activity (GO:0008569)
